Therapeutic Target Database, successful target

Drugs by highest clinical status
Approved: Pneumococcal 13-valent conjugate vaccine (binder); Meningococcal groups A, C, Y and W-135 conjugate vaccine (binder)

Function: Contains a single base change in the structural gene resulting in the substitution of glutamic acid for glycine which blocks ADP-ribosylation.
EC number: EC 2.4.2.36
Synonyms: Diphtheria toxin; DIP0222
Gene: Cory mTOX
Target: Corynebacterium Mutated CRM197 (Cory mTOX)
